# C2 domain containing protein kinases

Organism: Homo sapiens
Source: HGNC gene groups

Members (10):
- PKN1 (protein kinase N1)
- PKN2 (protein kinase N2)
- PKN3 (protein kinase N3)
- PRKCA (protein kinase C alpha)
- PRKCB (protein kinase C beta)
- PRKCD (protein kinase C delta)
- PRKCE (protein kinase C epsilon)
- PRKCG (protein kinase C gamma)
- PRKCH (protein kinase C eta)
- PRKCQ (protein kinase C theta)

Identifier: HGNC group 835
Parent terms: subgroup of C2 domain containing
